ARL5A (Homo sapiens): relations recorded in curated interaction databases

ARL5A interacts with ABCD3 (BioGRID) [PMID 35844135]; ACACA (BioGRID) [PMID 35844135]; ACACB (BioGRID) [PMID 35844135]; ACBD5 (BioGRID) [PMID 35844135]; APP (BioGRID) [PMID 21832049]; ARL5B (BioGRID) [PMID 33961781]; ATP7A (BioGRID) [PMID 35844135]; CADM4 (BioGRID) [PMID 35844135]; CBX1 (BioGRID/HPRD) [PMID 12414990]; CBX3 (BioGRID) [PMID 12414990]; CBX5 (BioGRID/HPRD) [PMID 12414990]; CCDC186 (BioGRID) [PMID 35844135]; CCT2 (BioGRID) [PMID 35844135]; CCT3 (BioGRID) [PMID 35844135]; CCT4 (BioGRID) [PMID 35844135]; CCT6A (BioGRID) [PMID 35844135]; CCT7 (BioGRID) [PMID 35844135]; CCT8 (BioGRID) [PMID 35844135]; CDCA3 (BioGRID) [PMID 35844135]; CLINT1 (BioGRID) [PMID 35844135]; CTDSP2 (BioGRID) [PMID 35844135]; DSG2 (BioGRID) [PMID 35844135]; EFNB2 (BioGRID) [PMID 35844135]; ELAVL1 (BioGRID) [PMID 19322201]; EMD (BioGRID) [PMID 35844135].
ARL5A interacts with EPB41L2 (BioGRID) [PMID 35844135]; GOLGA4 (BioGRID) [PMID 35844135]; GOLGA5 (BioGRID) [PMID 35844135]; GORASP2 (BioGRID) [PMID 35844135]; HNF4A (BIND) [PMID 14988562]; IGF2R (BioGRID) [PMID 35844135]; ITGB1 (BioGRID) [PMID 35844135]; JAM3 (BioGRID) [PMID 35844135]; KIAA0319L (BioGRID) [PMID 35844135]; KPNA2 (BioGRID/HPRD) [PMID 12414990]; LAMTOR1 (BioGRID) [PMID 35844135]; LBR (BioGRID) [PMID 35844135]; LEMD3 (BioGRID) [PMID 35844135]; LMNB1 (BioGRID) [PMID 35844135]; MARCKSL1 (BioGRID) [PMID 35844135]; MAVS (BioGRID) [PMID 35844135]; MCAM (BioGRID) [PMID 35844135]; MCCC1 (BioGRID) [PMID 35844135]; MCCC2 (BioGRID) [PMID 35844135]; NEDD8-MDP1 (BioGRID) [PMID 33961781]; NMT1 (HPRD) [PMID 12414990]; OCLN (BioGRID) [PMID 35844135]; PC (BioGRID) [PMID 35844135]; PCCA (BioGRID) [PMID 35844135]; PCCB (BioGRID) [PMID 35844135].
ARL5A interacts with PCDH10 (BioGRID) [PMID 35844135]; PCDH7 (BioGRID) [PMID 35844135]; PDXDC1 (BioGRID) [PMID 35844135]; PHB1 (BioGRID) [PMID 35844135]; PHKA2 (BioGRID) [PMID 33961781]; PI4KB (BioGRID) [PMID 35844135]; PPP1R15B (BioGRID) [PMID 35844135]; RAB3C (BioGRID) [PMID 35844135]; RBSN (BioGRID) [PMID 35844135]; RELL1 (BioGRID) [PMID 35844135]; S1PR2 (BioGRID) [PMID 33961781]; SCAMP1 (BioGRID) [PMID 35844135]; SLC30A1 (BioGRID) [PMID 35844135]; SLC38A2 (BioGRID) [PMID 35844135]; SLC3A2 (BioGRID) [PMID 35844135]; SMAD1 (BIND) [PMID 15761153]; SMAD4 (BIND) [PMID 15761153]; SNAP23 (BioGRID) [PMID 35844135]; SRPRA (BioGRID) [PMID 35844135]; SRPRB (BioGRID) [PMID 35844135]; STIM1 (BioGRID) [PMID 35844135]; STOM (BioGRID) [PMID 35844135]; SYTL4 (BioGRID) [PMID 35844135]; TAF1 (BIND) [PMID 12808131]; TCP1 (BioGRID) [PMID 35844135].
ARL5A interacts with TGFBR1 (BIND) [PMID 15761153]; TMF1 (BioGRID) [PMID 35844135]; TMPO (BioGRID) [PMID 35844135]; TOR1AIP1 (BioGRID) [PMID 35844135]; TPD52L2 (BioGRID) [PMID 35844135]; TRIM25 (BioGRID) [PMID 29117863]; TXNDC9 (BioGRID) [PMID 35844135]; ZC3HAV1 (BioGRID) [PMID 35844135]; ZDHHC5 (BioGRID) [PMID 35844135].